microRNA set: site of DNA damage (GO:0090734)
Species: Rattus norvegicus
Database: miEAA, GO Annotations indirect mature

microRNAs (2):
- rno-miR-7b
- rno-miR-7a-5p
